CTCF (CCCTC-binding factor) (part 1 of 2)
Homo sapiens, RegNetwork

Targets (5062):
A2ML1, AAAS, AADAC, AANAT, AARS2, AASDHPPT, AATBC, ABCA10, ABCA13, ABCA15P, ABCA17P, ABCA2, ABCA3, ABCB10, ABCB8, ABCC3, ABCC4, ABCC5, ABCD2, ABHD14B, ABHD15, ABHD16A, ABHD5, ABHD6, ABHD8,
ABLIM3, ABO, ABR, ABTB2, ABTB3, ACACA, ACAD9, ACADVL, ACAN, ACAT1, ACBD4, ACBD5, ACBD6, ACBD7, ACCS, ACE, ACER2, ACIN1, ACKR1, ACO1, ACOT12, ACOT7, ACOX3, ACP2, ACSF3,
ACSM1, ACSS2, ACTA1, ACTL8, ACTN3, ACTR3C, ACVR1, ACVR1C, ACVR2B, ACVRL1, ADA2, ADAM11, ADAM15, ADAM17, ADAM19, ADAMTS1, ADAMTS17, ADAMTS6, ADAMTS7, ADAMTS8, ADAMTSL2, ADAMTSL5, ADAP1, ADCK5, ADCY3,
ADCY4, ADD2, ADGRG1, ADGRG6, ADH1B, ADH6, ADIRF, ADISSP, ADM5, ADNP, ADORA2A, ADORA2B, ADPRHL1, ADPRS, ADRA2A, ADRA2B, ADRA2C, ADRM1, ADSS1, ADSS2, AFAP1L2, AFDN, AFF1-AS1, AFMID, AFTPH,
AGAP2-AS1, AGBL2, AGFG1, AGO1, AGO2, AGPAT1, AGRN, AGTR1, AHCY, AHCYL1, AHCYL2, AHDC1, AHRR, AHSA2P, AIG1, AIMP2, AIPL1, AJAP1, AJM1, AJUBA, AK3, AK9, AKAP14, AKAP4, AKR1B1,
AKR1C3, AKTIP, ALAD, ALCAM, ALDH1A1, ALDH1A2, ALDH1B1, ALDH1L1-AS1, ALDH1L2, ALDH3B1, ALDH5A1, ALDH7A1, ALG1L1P, ALG3, ALG5, ALKBH2, ALKBH3-AS1, ALKBH4, ALOX12-AS1, ALOX5AP, ALOXE3, ALPK1, ALPL, ALS2CL, AMFR,
AMN, AMOTL2, AMZ1, ANAPC10, ANAPC2, ANG, ANKAR, ANKMY1, ANKRD11, ANKRD13B, ANKRD18A, ANKRD2, ANKRD20A11P, ANKRD20A5P, ANKRD30BL, ANKRD36, ANKRD36B, ANKRD39, ANKRD44, ANKRD46, ANKRD52, ANKRD6, ANKS6, ANO3, ANO5,
ANP32B, ANTXR1, ANXA2P2, ANXA2R, ANXA4, ANXA9, AOC2, AOC3, AP1B1P1, AP1G2, AP2A2, AP2M1, AP3M1, AP3M2, AP4B1, AP4E1, AP5B1, AP5S1, APAF1, APBA2, APBA3, APBB2, APC, APC2, APH1A,
API5, APLF, APOA1, APOBEC3C, APOBR, APOC1, APOC3, APOE, APOH, APOL2, APOL4, APP, APPBP2, AQP6, AQR, ARAP1, ARF5, ARFGAP2, ARFIP1, ARG2, ARHGAP15, ARHGAP19, ARHGAP19-SLIT1, ARHGAP22, ARHGAP23,
ARHGAP27, ARHGAP29, ARHGAP32, ARHGAP4, ARHGAP40, ARHGAP5, ARHGAP5-AS1, ARHGDIA, ARHGEF10L, ARHGEF12, ARHGEF16, ARHGEF17, ARHGEF25, ARHGEF3, ARHGEF40, ARHGEF7, ARID3A, ARID5B, ARK2N, ARL10, ARL15, ARL2, ARL2-SNX15, ARL2BP, ARL4A,
ARL4C, ARL4D, ARL6IP1, ARL8B, ARMC10, ARMC12, ARMC5, ARMC6, ARMCX4, ARMCX6, ARPC1A, ARPC3, ARRB2, ARRDC2, ARRDC3, ARSF, ARSK, ARSL, ART1, ARTN, ARVCF, ASAP2, ASB16, ASB6, ASB8,
ASCL1, ASF1A, ASF1B, ASH2L, ASIC1, ASIC4, ASIP, ASNSD1, ASPG, ASPSCR1, ASS1, ASTL, ATAD2, ATAD2B, ATCAY, ATF3, ATF4, ATF6, ATG101, ATG16L1, ATG4D, ATL1, ATM, ATMIN, ATN1,
ATOH8, ATOSA, ATP13A3, ATP1B1, ATP2A1, ATP5F1E, ATP5MC2, ATP5ME, ATP5MG, ATP5MJ, ATP6V0B, ATP6V0C, ATP6V0D1, ATP6V0E1, ATP6V1D, ATP6V1F, ATP6V1G2, ATP7A, ATP7B, ATP8B2, ATP9A, ATXN1, ATXN3, ATXN7, AUP1,
AURKAIP1, AVIL, AVL9, AZGP1P1, AZI2, B3GALNT2, B3GALT4, B3GALT9, B3GAT2, B3GLCT, B3GNT5, B3GNT7, B3GNT8, B3GNT9, B4GALNT1, B4GALNT3, B4GALT1, B4GALT2, B4GALT3, B4GALT4, B9D1, BAAT, BACC1, BACE2, BACH1,
BACH2, BAD, BAG1, BAIAP2L1, BAIAP3, BAK1, BAMBI, BANP, BARHL2, BATF, BATF2, BAX, BAZ2A, BBC3, BBOF1, BBOX1, BBS10, BBS5, BCAP31, BCAR3, BCAS1, BCAS3, BCAS4, BCAT2, BCL11B,
BCL2, BCL2A1, BCL2L1, BCL2L11, BCL2L14, BCL6, BCLAF1, BCO2, BCORP1, BCR, BCRP2, BCRP3, BCS1L, BDH2, BECN1, BEND3, BEND6, BEX4, BFSP1, BHLHA9, BHLHE23, BICDL3P, BIK, BIN2, BIRC2,
BLOC1S3, BLTP3A, BMF, BMP1, BMP2, BMP6, BMP7, BMPR1B, BMX, BNC1, BNIP1, BOD1, BOLA3, BOLL, BORCS6, BPIFA1, BPTF, BRAF, BRCA1, BRD2, BRD7, BRF2, BRIP1, BRIX1, BRMS1L,
BRPF1, BRWD1-AS1, BRWD3, BSCL2, BTBD10, BTBD16, BTBD17, BTBD7, BTC, BTG4, BTNL2, C10orf120, C10orf90, C12orf56, C12orf57, C12orf71, C14orf119, C14orf180, C14orf39, C15orf40, C16orf54, C16orf86, C17orf100, C17orf107, C17orf78,
C18orf54, C19orf12, C19orf81, C19orf84, C1orf115, C1orf174, C1orf198, C1orf220, C1orf35, C1orf52, C1orf94, C1QBP, C1QL2, C1QL3, C1QL4, C1QTNF1, C1QTNF12, C1QTNF8, C1QTNF9B, C1R, C1RL, C1S, C20orf144, C20orf203, C21orf58,
C22orf23, C2CD2, C3, C3orf36, C3orf49, C3orf80, C4orf36, C5AR1, C5orf22, C5orf46, C5orf52, C6orf120, C6orf141, C6orf89, C7, C8B, C8G, C8orf82, C9orf50, CA14, CA2, CA4, CA5A, CA9, CAB39,
CABLES1, CABLES2, CABP1, CABP4, CACNA1E, CACNA1S, CACNA2D3-AS1, CACNA2D4, CACNB3, CACNG4, CACNG7, CACTIN-AS1, CADM1, CAGE1, CALCRL, CALHM3, CALHM5, CALM1, CALML4, CALML5, CAMK1D, CAMK2B, CAMK2D, CAMLG, CAMSAP1,
CAMTA2, CAP2, CAPG, CAPN11, CAPN2, CAPN5, CAPN7, CAPN8, CAPN9, CAPRIN2, CAPS, CAPSL, CARD8, CARD9, CARM1, CARMIL1, CARMIL2, CASK, CASKIN2, CASP10, CASP14, CASP6, CASP7, CATSPER4, CATSPERD,
CATSPERG, CATSPERH, CATSPERZ, CAVIN4, CBARP, CBL, CBLL1, CBLN1, CBLN2, CBLN3, CBS, CBX4, CC2D1A, CCBE1, CCDC106, CCDC116, CCDC124, CCDC13-AS1, CCDC142, CCDC144A, CCDC144BP, CCDC144CP, CCDC144NL, CCDC149, CCDC171,
CCDC174, CCDC175, CCDC177, CCDC18, CCDC183, CCDC24, CCDC38, CCDC42, CCDC51, CCDC59, CCDC6, CCDC71L, CCDC81, CCDC82, CCDC83, CCDC85A, CCDC85B, CCDC87, CCDC88B, CCDC88C, CCDC97, CCER1, CCER2, CCHCR1, CCIN,
CCL1, CCL13, CCL14, CCL2, CCL20, CCL27, CCL3, CCL3L1, CCL3L3, CCL4, CCL4L1, CCL4L2, CCL5, CCL8, CCN1, CCND1, CCNI2, CCNK, CCNL1, CCNL2, CCR1, CCR10, CCR4, CCR6, CCS,
CCSER2, CCT2, CCZ1, CCZ1B, CCZ1P-OR7E38P, CD14, CD164, CD19, CD200R1, CD22, CD276, CD2BP2, CD300A, CD300LB, CD37, CD38, CD4, CD40, CD55, CD6, CD63, CD7, CD70, CD79A, CD79B,
CD80, CD82, CD8A, CD9, CDA, CDADC1, CDC14B, CDC42EP5, CDC42SE1, CDC50B, CDC73, CDCA5, CDCA8, CDH15, CDH22, CDH23, CDH24, CDH4, CDH5, CDH8, CDIPT, CDIPTOSP, CDK11A, CDK11B, CDK14,
CDK17, CDK3, CDK5R1, CDK5RAP3, CDK6, CDK9, CDKL4, CDKN1C, CDKN2A, CDKN2B, CDKN2D, CDRT15P3, CDS1, CDS2, CDX1, CEACAM1, CEACAM18, CEACAM21, CEACAM3, CEACAM5, CEACAM6, CEACAM7, CEACAM8, CEBPA, CEBPA-DT,
CEBPB, CEBPD, CEBPE, CELF2, CELF5, CELSR3, CEMIP, CENPA, CENPB, CENPM, CENPN, CENPO, CENPS, CENPS-CORT, CEP104, CEP120, CEP126, CEP135, CEP162, CEP250, CEP70, CEP85, CERCAM, CERS2, CERS5,
CES3, CES5AP1, CETN1, CFAP100, CFAP157, CFAP161, CFAP20DC, CFAP251, CFAP45, CFAP52, CFAP53, CFAP68, CFAP99, CFB, CFD, CFI, CFLAR, CFLAR-AS1, CFP, CGB1, CGRRF1, CHCHD10, CHCHD2, CHCHD5, CHCHD6,
CHCT1, CHD1L, CHD4, CHD9, CHGB, CHI3L2, CHL1, CHMP4A, CHN2, CHP1, CHRFAM7A, CHRM1, CHRNA1, CHRNB1, CHRNB3, CHRNE, CHRNG, CHST11, CHST13, CHST15, CHST7, CHSY1, CIAO3, CIBAR2, CIDEB,
CIITA, CILK1, CIMAP1A, CIMAP1C, CIMIP5, CIRBP, CISD3, CISH, CITED1, CIZ1, CKAP2, CKB, CKM, CKS1B, CLASP2, CLCA2, CLCF1, CLCN3, CLDN1, CLDN11, CLDN14, CLDN16, CLDN18, CLDN2, CLDN6,
CLDN9, CLEC11A, CLEC12B, CLEC1A, CLGN, CLIC1, CLIP1, CLK3, CLMB, CLOCK, CLPB, CLPTM1L, CLSTN2, CLTA, CLTB, CLU, CLUL1, CMPK1, CMPK2, CMTM1, CMTM5, CNEP1R1, CNIH1, CNMD, CNN1,
CNNM2, CNNM3, CNP, CNPPD1, CNPY1, CNR2, CNTFR, CNTROB, COASY, COBLL1, COCH, COG1, COG2, COG6, COIL, COL12A1, COL14A1, COL16A1, COL18A1, COL19A1, COL1A1, COL20A1, COL21A1, COL22A1, COL27A1,
COL3A1, COL4A2-AS1, COL5A3, COL6A3, COL8A2, COL9A2, COLEC12, COMP, COMT, COMTD1, COPE, COPRS, COQ10B, CORIN, CORO1A, CORO1C, CORO2B, COTL1, COX14, COX4I2, COXFA4L2, COXFA4L3, CPA3, CPEB1-AS1, CPEB3,
CPED1, CPN2, CPNE1, CPNE2, CPNE3, CPNE4, CPNE7, CPNE8, CPOX, CPS1-IT1, CPSF1, CPT1A, CPT1C, CRABP2, CRB2, CRB3, CRBN, CREB3, CREB3L1, CREB3L2, CREB5, CREBZF, CREG1, CRELD1, CREM,
CRHBP, CRHR1, CRIM1, CRIM1-DT, CRIP2, CRKL, CRLF3, CRNDE, CROCCP2, CRY2, CRYBA1, CRYBB2P1, CRYBG1, CRYGB, CRYZ, CRYZL1, CS, CSDE1, CSF1, CSF2, CSF3, CSF3R, CSH1, CSHL1, CSK,
CSMD1, CSMD3, CSNK1G1, CSNK2A2, CSNK2B, CSPP1, CSRP1, CST9, CSTA, CT45A1, CT45A2, CT45A3, CT45A5, CT45A6, CT62, CTAGE4, CTCF, CTCFL, CTDSPL2, CTF1, CTNNA1, CTNND1, CTSA, CTSH, CTSL3P,
CTSS, CTSV, CTSW, CTU1, CTXN1, CUL5, CUTA, CX3CL1, CXCL11, CXCL12, CXCL16, CXCL17, CXCL2, CXCL3, CXCR3, CXCR4, CXCR6, CXorf58, CXorf66, CYB561, CYB561D1, CYB561D2, CYB5R1, CYB5R4, CYBC1,
CYC1, CYFIP2, CYMP, CYP1B1, CYP21A1P, CYP21A2, CYP24A1, CYP26A1, CYP26B1, CYP46A1, CYREN, CYSTM1, CYTH2, D2HGDH, DAAM1, DAAM2, DACT3, DAD1, DAGLA, DAND5, DAPK2, DAPP1, DAZAP1, DBIL5P, DBNDD1,
DCAF11, DCAKD, DCDC2, DCLK1, DCLRE1B, DCN, DCST1-AS1, DCST2, DCTN1, DCUN1D4, DCXR, DDAH1, DDHD2, DDR2, DDX11L2, DDX18, DDX20, DDX31, DDX46, DDX47, DDX5, DDX6, DECR1, DEF6, DEFA6,
DEFB116, DEFB123, DEGS2, DENND1C, DENND2B, DENND2C, DENND3, DENND4B, DENND6B, DENR, DEPDC1B, DET1, DFFB, DGAT1, DGAT2, DGCR6L, DGKA, DGKD, DGKZ, DHH, DHPS, DHRS1, DHRS13, DHRS2, DHRS3,
DHRS4, DHRS4-AS1, DHRS4L1, DHX16, DHX34, DHX58, DHX8, DIAPH1, DIO3OS, DIP2B, DIPK1A, DIRAS2, DIRC3, DISP3, DIXDC1, DKFZP434A062, DKK1, DKKL1, DLG1, DLG3, DLG5-AS1, DLGAP1-AS1, DLK1, DLL1, DLL3,
DLST, DLX2, DLX3, DLX5, DMAC2, DMAC2L, DMBT1, DMKN, DMPK, DMRT2, DMRTA2, DNAAF1, DNAAF3, DNAH14, DNAH7, DNAJB14, DNAJB2, DNAJC11, DNAJC22, DNAJC30, DNAJC4, DNAJC5, DNAJC9, DNER, DNLZ,
DNM1, DNM1L, DNM1P41, DNM2, DNMBP, DNMT3A, DNMT3B, DNPH1, DOC2GP, DOCK2, DOCK3, DOK5, DOK7, DOP1A, DPEP1, DPEP3, DPF1, DPH7, DPM2, DPP3, DPP8, DPRXP4, DPY19L1, DPYSL5, DRC12,
DRC3, DRC8, DRD1, DRD2, DRD3, DSCR4, DSCR8, DSN1, DSTYK, DTD1, DTL, DTWD2, DTX2, DTX3L, DTX4, DUBR, DUOX1, DUOX2, DUOXA2, DUS3L, DUSP1, DUSP11, DUSP12, DUSP13B, DUSP16,
DUSP23, DUSP28, DUSP6, DUSP8, DYNC1H1, DYNC1LI2, DYNLL1, DYNLL2, DYNLT4, DYNLT5, DYRK3, DZIP1L, E2F1, E2F3, EARS2, EBF1, EBF3, EBF4, EBI3, ECE1, ECE2, ECHDC2, ECI1, ECSCR, EDAR,
EDN1, EDN2, EDNRB, EEF2, EEF2K, EFHC1, EFHD1, EFNA4, EFNA5, EFNB1, EFNB2, EGFEM1P, EGFLAM, EGLN2, EGLN3, EGR1, EHBP1L1, EHD1, EHD2, EHD4, EHMT2, EI24, EID1, EID2, EID2B,
EIF1, EIF1AD, EIF1B, EIF2B4, EIF2S1, EIF3A, EIF3B, EIF3C, EIF3G, EIF4E3, EIF5A, EIF5AL1, EIPR1, ELAC2, ELAVL3, ELF2, ELF3, ELFN1, ELFN2, ELK4, ELL, ELL3, ELMO1, ELMO2, ELMO3,
ELMOD2, ELN, ELOA2, ELOA3BP, ELOA3DP, ELOA3P, ELOVL2, ELP5, ELP6, EMC9, EMD, EME2, EMID1, EML2, EML3, EMX2, ENC1, ENDOG, ENKD1, ENO3, ENOSF1, ENOX1, ENPP3, ENTPD8, ENTREP1,
EOLA2, EOLA2-DT, EP300, EPAS1, EPB41, EPB41L4A, EPB41L4A-AS1, EPB41L4B, EPC1, EPC2, EPCIP-AS1, EPDR1, EPHA10, EPHA3, EPHA4, EPHA5, EPHA6, EPHA7, EPHB1, EPHB2, EPHB3, EPHB4, EPHB6, EPM2AIP1, EPO,
EPOP, ERBB3, ERC2, ERCC4, ERLIN2, ERMN, ERMP1, ERN1, ESAM, ESCO1, ESF1, ESM1, ESPL1, ESPN, ESR2, ESRRA, ESS2, ESYT1, ETF1, ETFB, ETHE1, ETNK2, ETS2, ETV7, EVL,
EXD1, EXOC1, EXOC5, EXOC6, EXOC7, EXOG, EXOSC3, EXOSC6, EXT2, EXTL3, EYA3, EZH2, F11R, F5, FAAH2, FAAP20, FABP3, FABP5, FABP6, FADS1, FADS2, FADS3, FAF2, FAM131A, FAM131C,
FAM133B, FAM133CP, FAM135B, FAM13A, FAM149B1, FAM156A, FAM162A, FAM167A, FAM169A, FAM169BP, FAM171A1, FAM171A2, FAM177A1, FAM184A, FAM184B, FAM186B, FAM194C, FAM199X, FAM201A, FAM216A, FAM217B, FAM220A, FAM221A, FAM222A, FAM222A-AS1,
FAM223A, FAM223B, FAM225A, FAM225B, FAM227B, FAM229A, FAM229B, FAM234B, FAM236A, FAM240A, FAM241B, FAM32A, FAM3B, FAM3C, FAM43A, FAM50B, FAM53B, FAM66A, FAM66B, FAM66C, FAM66D, FAM66E, FAM76A, FAM76B, FAM90A1,
FAM91A1, FANCA, FANK1, FAS, FASN, FASTK, FAT4, FATE1, FBLN1, FBXL15, FBXL21P, FBXO17, FBXO31, FBXO34, FBXO4, FBXO48, FBXO6, FBXO7, FBXW5, FBXW7, FCER2, FCHO2, FCHSD2, FCN3, FCRL2,
FCRL5, FCRL6, FDFT1, FDXACB1, FEN1, FENDRR, FERMT1, FGB, FGD6, FGF1, FGF11, FGF13, FGF14, FGF21, FGF5, FGF8, FGFBP2, FGFBP3, FGFR4, FGFRL1, FHIP2A, FHL2, FHL3, FIBCD1, FIBP,
FILIP1L, FIS1, FITM1, FITM2, FJX1, FKBP10, FKBP11, FKBP1AP1, FKBP3, FKBP5, FKBP6, FLI1, FLJ13224, FLJ38576, FLJ42627, FLNB, FLOT1, FLRT3, FLT3LG, FLT4, FLVCR2, FMNL1, FMNL3, FMO5, FN1,
FNBP1, FNDC1, FNDC10, FNDC3B, FNDC5, FNTB, FOSL2, FOXA1, FOXA2, FOXA3, FOXB2, FOXC2, FOXD1, FOXD2, FOXD2-AS1, FOXF1, FOXH1, FOXJ3, FOXL1, FOXL3-OT1, FOXP1, FOXP2, FOXS1, FPGS, FREM2,
FRG1, FRG1BP, FRG1HP, FRMD3, FRMD5, FRMD6, FRMD6-AS1, FRMD8, FRMPD1, FRS3, FSCN1, FSCN3, FST, FTSJ3, FUCA1, FUNDC1, FUT3, FUT6, FUT7, FUT8, FXN, FXR2, FXYD1, FXYD2, FXYD3,
FXYD5, FXYD7, FYB1, FYB2, FZD2, FZD3, FZD4, FZR1, G6PC1, GAA, GAB1, GAB4, GABBR1, GABBR2, GABPB2, GABRR3, GADD45B, GADD45G, GALE, GALK1, GALK2, GALNS, GALNT1, GALNT11, GALNT12,
GALNT14, GALNT18, GALNT4, GALNT9, GALT, GAMT, GAPDH, GAREM2, GARIN5A, GAS1, GAS1RR, GAS2, GAS2L1, GAS6, GAS7, GASK1B, GATA2, GATA3-AS1, GATAD1, GATAD2B, GATD1, GBA1, GBP5, GBX1, GBX2,
GCH1, GCLM, GDF10, GDF11, GDF15, GDF5, GDF6, GDF7, GDNF, GDPD2, GEMIN4, GEMIN8, GFAP, GFER, GFI1B, GFM1, GFUS, GGA1, GGACT, GGH, GGNBP1, GGT1, GGT5, GGT7, GGTLC2,
GH1, GHR, GIGYF1, GIMAP4, GIMAP8, GIMD1, GINM1, GINS4, GIPC3, GIPR, GIT1, GJA1, GJA4, GJB3, GJB4, GLG1, GLI1, GLIPR1L1, GLIPR1L2, GLIS2, GLOD5, GLT6D1, GLTP, GLTPD2, GLUL,
GMFB, GMIP, GMPPA, GNA14, GNA15, GNAI2, GNAI3, GNAQ, GNAS, GNAS-AS1, GNAT1, GNAT2, GNG8, GNGT1, GNL1, GNMT, GNPDA1, GNPDA2, GNPTAB, GOLGA8B, GOLIM4, GOLPH3L, GOLT1A, GON7, GOPC,
GORASP2, GOSR1, GOT2, GP1BB, GP6, GPAT4, GPER1, GPHA2, GPN3, GPNMB, GPR108, GPR132, GPR142, GPR153, GPR156, GPR160, GPR162, GPR17, GPR173, GPR3, GPR37L1, GPR50, GPR55, GPR84, GPR87,
GPRC5B, GPRC5C, GPRIN1, GPRIN2, GPSM1, GPSM2, GPSM3, GPX2, GPX8, GRAMD1C, GRAPL, GRASLND, GREB1, GRHL3, GRIA2, GRIK2, GRIK4, GRIN2A, GRIN2B, GRIN2C, GRIN2D, GRIN3B, GRK2, GRK4, GRK5,
GRM4, GRM8, GRPEL1, GRPR, GRWD1, GSC, GSDMA, GSDMB, GSE1, GSG1L, GSK3A, GSTA1, GSTA2, GSTA4, GSTA5, GSTZ1, GTF2I, GTF2IRD1, GTF3C5, GTPBP2, GTSE1-DT, GUCA1B, GUCY1A2, GUCY1B1, GUCY1B2,
GUCY2D, GUCY2EP, GUCY2F, GUSBP1, GUSBP4, GUSBP5, GYG2P1, GYPA, GYPB, GYPE, GYS1, H1-1, H1-10, H1-3, H1-6, H1-9P, H19, H2AC17, H2AC25, H2AC4, H2AC6, H2AC8, H2AJ, H2AX, H2AZ2,
H2BC10, H2BC18, H2BC21, H2BC26, H2BC5, H2BC6, H2BC8, H3C1, H3C12, H3C2, H3C6, H3C7, H4C11, H4C14, H4C16, H4C2, H4C4, H4C5, H6PD, HAAO, HAGHL, HAPLN1, HAPLN2, HAPLN3, HARBI1,
HAS2, HAS3, HASPIN, HAUS7, HBEGF, HBQ1, HCFC1R1, HCG27, HCN1, HCN2, HCN3, HCST, HDAC11, HDAC7, HDDC3, HDGFL3, HEATR6, HEBP2, HECTD1, HECW2, HELZ2, HEPACAM, HEPACAM2, HEPH, HERC5,
HERC6, HES2, HES4, HEXIM2, HEYL, HGF, HGH1, HIBCH, HIC1, HIF1AN, HINT3, HIPK1, HIPK2, HJURP, HK1, HLA-DMA, HLA-DMB, HLA-DPA1, HLA-DPB1, HLA-DQA1, HLA-DQA2, HLA-DQB1, HLA-DRA, HLA-DRB1, HLCS,
HM13, HMG20A, HMGB1, HMGN3, HMSD, HMX3, HNF1A-AS1, HNRNPDL, HNRNPR, HNRNPUL1, HOMER3, HOMEZ, HOOK2, HOPX, HOTTIP, HOXA10, HOXA10-HOXA9, HOXA11-AS, HOXA3, HOXA4, HOXA5, HOXA7, HOXB5, HOXB7, HOXB8,
HOXC10, HOXC5, HOXC6, HOXC8, HOXD8, HP, HPCA, HPCAL1, HPD, HPN, HPX, HRAS, HRCT1, HRNR, HROB, HS1BP3, HS3ST1, HS3ST2, HS6ST1, HSD11B2, HSD17B1, HSD17B10, HSD17B14, HSD17B6, HSD17B8,
HSD3B7, HSF5, HSH2D, HSP90AA1, HSPA1A, HSPA1B, HSPA2, HSPA4L, HSPA8, HSPB6, HSPB9, HTR1A, HTR1B, HTR6, HTRA1, HTRA3, HTT-AS, HVCN1, HYAL2, HYCC1, HYMAI, HYPK, IARS1, IBA57, ICAM3,
ICAM4, ICAM5, ID1, IDH1, IDH2, IDNK, IDO1, IER2, IER3, IFFO1, IFI27, IFI35, IFI44L, IFI6, IFIH1, IFITM2, IFITM4P, IFNL2, IFT25, IFT38, IFT46, IGBP1, IGF1, IGF2, IGFBP1,
IGFBP3, IGFBP4, IGFL1, IGFL3, IGFLR1, IGLL5, IGSF1, IGSF22, IGSF9, IKBIP, IKBKE, IKZF2, IKZF3, IL12A, IL12RB1, IL13RA2, IL15RA, IL16, IL17C, IL17D, IL19, IL1A, IL1B, IL1R2, IL1RAPL1,
IL20, IL21R, IL21R-AS1, IL22RA1, IL27, IL2RG, IL33, IL34, IL36G, IL4I1, IL6, IL6ST, ILK, INAVA, INCENP, INF2, INHBA, INHBA-AS1, INHBB, INHBE, INIP, INKA1, INKA2, INMT, INMT-MINDY4,
INPP1, INPP4B, INPP5E, INSIG2, INSM2, INSRR, INSYN2B, INTS1, INTS10, INTS15, INTS6L, INTS7, INTS8, IPO11, IPO13, IPO7, IPO9, IQGAP2, IQUB, IRAG1, IRAK2, IRF1, IRF2, IRF2BP1, IRF2BP2,
IRF3, IRF4, IRF5, IRF9, IRS1, IRS2, IRX4, IRX6, ISG20, ISL1, ISLR2, ISM2, ISYNA1, ITGA10, ITGA6, ITGA8, ITGA9, ITGAL, ITGAX, ITGB1BP1, ITGB4, ITGB7, ITIH1, ITIH3, ITLN1,
ITLN2, ITM2B, ITM2C, ITPR1, ITPRID2, IVNS1ABP, IWS1, JADE3, JAG1, JAK2, JAKMIP3, JARID2, JHY, JKAMP, JMJD7, JMJD7-PLA2G4B, JMJD8, JSRP1, JUN-DT, JUP, KANSL1-AS1, KAT5, KAT6B, KATNAL1, KATNBL1,
KAZALD1, KBTBD2, KCNA7, KCNAB1, KCNAB1-AS1, KCNAB2, KCNAB3, KCNB1, KCNC1, KCNC4, KCNE2, KCNF1, KCNG3, KCNH1, KCNH4, KCNIP2, KCNIP3, KCNJ14, KCNJ18, KCNJ5-AS1, KCNJ6, KCNK5, KCNMA1, KCNN1, KCNN4,
KCNS3, KCNT1, KCTD1, KCTD12, KCTD15, KCTD18, KCTD6, KCTD8, KDELR1, KDM2A, KDM3B, KDM4C, KDM6B, KDM7A-DT, KHDC1, KHDRBS3, KHK, KHNYN, KHSRP, KIAA0232, KIAA0513, KIAA0930, KIAA1549, KIAA1549L, KIF11,
KIF12, KIF1B, KIF22, KIF26A, KIF26B, KIF27, KIF5A, KIFAP3, KIFBP, KIFC1, KIFC2, KIRREL1, KIRREL3, KIRREL3-AS3, KISS1, KLF1, KLF11, KLHDC2, KLHDC3, KLHDC4, KLHDC8B, KLHDC9, KLHL22, KLHL28, KLHL3,
KLHL30, KLHL5, KLHL7, KLK6, KLK8, KLRC2, KMO, KMT2B, KMT5B, KNL1, KPNB1, KPTN, KRABD5, KRR1, KRT1, KRT15, KRT17, KRT18, KRT28, KRT4, KRT5, KRT6A, KRT6C, KRT7, KRT75,
KRT8, KRT80, KRT83, KRT8P41, KRTAP12-1, KRTAP2-3, KRTAP5-6, KRTAP7-1, KRTAP9-1, KRTCAP2, KRTCAP3, KRTDAP, KY, L2HGDH, L3MBTL1, LACTB, LACTB2, LAMA3, LAMA4, LAMA5, LAMB2P1, LAMC1, LAMC3, LAMP1, LAMTOR1,
LAPTM5, LARP7, LASP1NB, LAT, LAT2, LCAT, LCE3A, LCK, LCN10, LCN15, LCN8, LCP1, LCTL, LDAF1, LEF1, LENEP, LENG1, LENG9, LETM1, LETMD1, LFNG, LGALS1, LGALS7, LGALS7B, LGI4,
LGR5, LGR6, LGTN, LHB, LHFPL6, LHPP, LHX1, LIAT1, LIF, LILRB1, LILRB3, LIMK2, LIMS2, LINC00092, LINC00111, LINC00210, LINC00226, LINC00229, LINC00240, LINC00327, LINC00423, LINC00462, LINC00475, LINC00487, LINC00502,
LINC00518, LINC00523, LINC00525, LINC00574, LINC00620, LINC00652, LINC00658, LINC00659, LINC00664, LINC00670, LINC00847, LINC00853, LINC00863, LINC00887, LINC00896, LINC00910, LINC00920, LINC00923, LINC00933, LINC00937, LINC00940, LINC00963, LINC01011, LINC01089, LINC01091,
LINC01096, LINC01101, LINC01106, LINC01107, LINC01116, LINC01123, LINC01138, LINC01140, LINC01141, LINC01144, LINC01191, LINC01205, LINC01226, LINC01277, LINC01299, LINC01426, LINC01554, LINC01569, LINC01590, LINC01600, LINC01619, LINC01621, LINC01692, LINC01749, LINC01792,
LINC01829, LINC01924, LINC01994, LINC02203, LINC02245, LINC02372, LINC02418, LINC02593, LINC02716, LINC02874, LINC02875, LINC02908, LINC03042, LINGO1, LINGO1-AS1, LIPE, LIPJ, LLGL2, LMBRD1, LMCD1-AS1, LMO1, LMO4, LMO7DN, LMTK2, LMX1B,
LOC100128076, LOC100128770, LOC100129620, LOC100130899, LOC100130987, LOC100131496, LOC100132078, LOC100133920, LOC100134317, LOC100268168, LOC100287010, LOC100287042, LOC100288069, LOC100288748, LOC100499194, LOC100505622, LOC100505918, LOC100506082, LOC100506124, LOC100506178, LOC100506474, LOC100507547, LOC100507600, LOC150776, LOC153684,
LOC154761, LOC157273, LOC220729, LOC254896, LOC283299, LOC283335, LOC284009, LOC284395, LOC284632, LOC284865, LOC285626, LOC285847, LOC286359, LOC339593, LOC344967, LOC374443, LOC388242, LOC400710, LOC440300, LOC440896, LOC441204, LOC574538, LOC606724, LOC613038, LOC642361,
LOC643339, LOC643542, LOC646903, LOC650293, LOC653653, LOC727896, LOC728392, LOC729603, LOC729609, LOC729683, LOC729732, LOC729966, LOC730668, LOC91450, LOC93622, LOH12CR2, LOX, LOXHD1, LPA, LPAR1, LPAR2, LPCAT2, LPCAT3, LPCAT4, LPGAT1,
LPIN3, LPXN, LRCH1, LRCOL1, LRFN2, LRIG1, LRIG2, LRP1, LRP10, LRP3, LRP4-AS1, LRPPRC, LRRC10B, LRRC3-DT, LRRC32, LRRC36, LRRC37A3, LRRC3C, LRRC41, LRRC45, LRRC46, LRRC49, LRRC4C, LRRC59, LRRC61,
LRRC70, LRRC71, LRRC75A, LRRFIP1, LRRK2, LRRN3, LRRN4CL, LRRTM3, LSM11, LSM2, LSM4, LSMEM1, LSMEM2, LSR, LSS, LTB, LTB4R2, LTBP2, LTBP4, LUC7L2, LUZP4, LXN, LY6G5C, LY6G6D, LY86,
LYL1, LYNX1, LYPD3, LYPD6, LYRM9, LYZ, LZIC, LZTR1, LZTS1, LZTS1-AS1, LZTS2, LZTS3, M1AP, MACROD1, MAD2L1, MADCAM1, MADD, MAEA, MAF, MAFA, MAFB, MAGEA8, MAGEA9, MAGEA9B, MAGEC1,
MAGEC2, MAGEH1, MAL, MALAT1, MALL, MAML2, MAN1A1, MAN2A1, MANEAL, MAP1LC3C, MAP2, MAP2K1, MAP2K3, MAP2K7, MAP3K14-AS1, MAP3K15, MAP3K5, MAP4K2, MAP4K5, MAP7, MAPK1, MAPK11, MAPK13, MAPK14, MAPK1IP1L,
MAPK8IP3, MAPKAPK3, MAPKBP1, MAPRE1, MAPT, MARCHF2, MARF1, MARK2, MARVELD1, MARVELD2, MARVELD3, MASP1, MAST1, MATCAP1, MATCAP2, MATN1, MATN1-AS1, MATN3, MATN4, MAVS, MB, MBD5, MBNL3, MC3R, MC5R,
MCF2L, MCFD2, MCM10, MCM3, MCM3AP-AS1, MCM5, MCOLN2, MCTP1, MDC1, MDM2, MDP1, MDS2, MEAK7, MED11, MED12L, MED13, MED13L, MED14, MED15P9, MED20, MED22, MED23, MED31, MED4, MEF2B,
MEG3, MEGF6, MEGF8, MEI1, MEIOB, MELK, MELTF, MELTF-AS1, MEPCE, MESD, MEST, METAP1, METRN, METTL1, METTL23, METTL24, METTL25, METTL2A, METTL2B, METTL5, METTL8, MEX3B, MFAP2, MFAP3L, MFGE8,
MFSD8, MGARP, MGAT5B, MGC16275, MGRN1, MICA, MICAL2, MICAL3, MIDN, MIEN1, MIER1, MIF, MIF4GD, MINDY2, MIPEP, MIPEPP3, MIR100HG, MIR101-2, MIR1243, MIR1244-1, MIR1244-2, MIR1244-3, MIR1247, MIR1260B, MIR1281
